Organism: Homo sapiens
Source: Enrichr library DisGeNET
Set type: genes associated with a disease
Resource: https://www.disgenet.org

Genes (15):
CNTF, CNNM4, LIFR, ATF6, PNPLA6, CNGA3, CNGB3, GNAQ, PDE6C, PAX6, GNAT2, RPGR, FRMD7, PLXNA2, PDE6H

Set: Achromatopsia
